Transcription factor: ZNF18 (zinc finger protein 18)
Species: Homo sapiens
Database: ChEA3 tissue library, urinary
Content: genes co-expressed with the factor in samples of this tissue

Co-expressed genes (300):
TEX28P1 TEX28P2 RP11-485B17.3 RPS29P28 CTD-2054H24.1 AF196972.10 RP11-1437A8.2 RP11-366N18.5 RP11-552E4.4 AC005042.1 AC006499.9 AC008622.1 AC008641.1 AC010518.3 AC011380.1 AC012363.1 AC015818.6 AC016734.1 AC018902.1 AC022210.1 AC026449.1 AC055866.1 AC069499.1 AC073130.2 AC087499.8
AC096649.1 AC104581.1 AC105009.1 AC126407.1 AL135842.1 AL138751.1 AL158839.1 AL162426.1 AL356135.1 AP001888.1 CH17-184J24.2 CH17-184J24.3 CH17-184J24.4 CH17-220P3.1 CH17-220P3.2 CH17-220P3.3 CR759815.1 CR847794.1 CT476828.1 CT476828.10 CT476828.12 CT476828.13 CT476828.14 CT476828.16 CT476828.17
CT476828.18 CT476828.19 CT476828.2 CT476828.23 CT476828.24 CT476828.25 CT476828.3 CT476828.4 CT476828.6 CT476828.9 CTD-3216D2.4 DASS-397D15.4 GU182339.6 GU182354.3 GU182358.3 IGHD1-1 IGHD1-14 IGHD1-20 IGHD1-26 IGHD1-7 IGHD1OR15-1A IGHD1OR15-1B IGHD2-21 IGHD2-8 IGHD4-11
IGHD4-17 IGHD4-23 IGHD4-4 IGHD4OR15-4A IGHD4OR15-4B IGHD5-12 IGHD5-18 IGHD5-24 IGHD5-5 IGHD5OR15-5A IGHD5OR15-5B IGHD6-13 IGHD6-19 IGHD6-25 IGHD6-6 IGHD7-27 IGHV1OR16-2 IGHVIII-22-2 NMTRS-TGA3-1 OFD1P13Y RP1-66C13.2 RP11-144A16.5 RP11-145M9.2 RP11-157B13.10 RP11-23E10.5
RP11-324E6.8 RP11-32B5.4 RP11-432M8.4 RP11-467N20.8 RP11-483E23.12 RP11-536P16.11 RP11-733D4.2 RP6-166C19.17 RP6-166C19.18 RP6-166C19.20 RP6-166C19.23 SPDYE13 TRBD1 TRDD1 TRDD2 TRDD3 TSPY16P USP9YP24 WI2-1043J20.1 XXBAC-BCX105G6.11 LINC03052 RP1-197O17.3 MTND1P12 RP11-450H5.3 IGHVII-62-1
ELOCP12 ELOCP6 GU182353.5 RP11-395E19.5 GU182354.5 RP11-1437A8.7 RP11-23E10.7 CDY8P RAB9AP2 RAB9AP5 CH17-223I5.10 IGHVIII-5-1 RP11-932O9.3 RP11-100N3.2 RP11-529A4.15 IGHVII-65-1 RP1-91N13.1 RP11-586K12.7 TRDJ1 USP9YP12 RP11-726G23.6 AC017019.1 USP9YP11 IGKV3-25 USP9YP27
GU182339.12 GU182347.12 MTCYBP6 REXO1L10P RP13-77O11.12 ELOCP10 ELOCP34 MTND4LP25 RP11-390C19.1 RP11-552J9.14 RP11-248E9.4 GXYLT1P1 RP11-17E15.1 RP11-790L1.3 HPRT1P3 RP13-34L8.8 AC007322.5 RP11-107P7.2 AC008834.2 RP11-147B8.3 MTND1P1 AC010086.5 RP11-564H18.1 RP11-552J9.13 RP11-716D19.1
ELOCP35 DEFA7P CTD-2230M5.1 DUXAP11 USP9YP18 AC010154.2 CTD-2533K21.2 AC006328.9 RPS28P1 AP000351.1 RP11-153F5.2 RP11-441G8.1 IGKV2D-19 RP11-27G13.5 RP11-56L13.6 KB-1410C5.4 RP11-630H24.3 PNPLA4P1 LCE3B CDY12P CDY13P RP11-856M7.7 USP9YP23 IGKV3D-34 HSFY7P
HSFY8P RP11-507A3.1 RP11-536P16.8 USP9YP16 RP11-373F14.1 IGHVIII-25-1 ARL2BPP10 IGHVIII-5-2 RP1-85D24.4 RP11-677O4.5 RP11-726G23.8 RP11-19P22.3 REXO1L9P CH17-223I5.7 RP11-321E2.11 ELOCP11 ELOCP16 CTD-2331H12.9 MED13P1 MTND4LP19 IGHD3-9 RP11-241N4.2 BTG4P1 AC133104.2 MTND3P3
USP9YP30 RP11-281H11.2 RP11-313I2.8 RP11-424E7.5 RP11-474O21.2 RP11-380I20.2 RP11-576N17.6 IGHD2-15 OR5BM1P GU182343.1 RP5-1114G22.1 AC004866.1 RPL18AP17 RP1-73A14.2 USP9YP33 OR10AK1P RP11-586K12.5 RP1-169P22.2 AC092628.3 CTC-550B14.10 RP6-166C19.12 RP6-166C19.13 RP6-166C19.15 RP6-166C19.19 RP6-166C19.21
RP11-175M2.1 RP11-683L23.6 RP5-1014O16.1 MTCO1P56 RP11-356K22.1 PRR20FP RP3-380C13.2 RP11-626K17.2 CT47A6 ELOCP13 RAB9AP4 MTND3P24 IGHD3-16 RP11-573C10.1 CT476828.15 CT476828.7 CT476828.8 RP11-44I10.5 HLA-N KRTAP9-11P RP11-289I10.3 RP11-93B21.1 AC002985.3 PHKG1P4 YWHAEP2
DLGAP5P1 AC006390.4 DBET RP5-1014O16.9 RP11-421B23.2 RP11-651H2.1 USP9YP36 AC063956.1 AC063956.2 CH17-184J24.5 AC006335.10 RP11-774G5.1 RP11-373D7.1 RBMY2UP NDUFS5P6 ZNF114P1 AC008074.1 IGHD2OR15-2A IGHD2OR15-2B ELOCP5 RP11-196I18.2 CTD-2350C19.5 RP11-475F14.1 GNG5P5 RP11-19P22.2
